Organism: Rattus norvegicus
Source: Gene Ontology annotations
Aspect: biological process
Evidence codes: ISO sequence orthology; ISS sequence or structural similarity

Genes annotated directly (3):
- Bmp4 (bone morphogenetic protein 4): involved in, ISS; ISO
- Pax7 (paired box 7): acts upstream of or within, ISO
- Gdf3 (growth differentiation factor 3): involved in, ISO

Further genes annotated to more specific terms (32):
Nkx6-2, Fzd7, Brd2, Jak3, Bmpr1a, Wnt3a, Esrp1, Gfi1, Sfrp2, Brd4, Spdef, Sox17, Casz1, Lgals1, Stat5a, Ep300, Fgfr1, Dkk1, Lmo4, Cd69, Pax6, Opa1, Hes1, Tnfsf18, Sostdc1,
Mesp1, Glis1, Fgf2, Loxl3, Nanog, Tbx21, Il23a

GO term: regulation of cell fate commitment
Any process that modulates the frequency, rate or extent of cell fate commitment. Cell fate commitment is the commitment of cells to specific cell fates and their capacity to differentiate into particular kinds of cells. Positional information is established through protein signals that emanate from a localized source within a cell (the initial one-cell zygote) or within a developmental field.
Identifier: GO:0010453
Parent terms: is a regulation of developmental process; is a regulation of cellular process
Regulates: regulates cell fate commitment
Child terms with annotated genes: negative regulation of cell fate commitment (19); positive regulation of cell fate commitment (11); regulation of cell fate specification (13); regulation of retinal cone cell fate commitment (1); regulation of T-helper 17 cell lineage commitment (12)
